Organism: Danio rerio
Source: Alliance of Genome Resources disease annotations
Evidence codes: IEA electronic annotation

Associated genes (9):
- akap12a (A-kinase anchoring protein 12a): implicated via orthology, IEA based on AKAP12 (Hsa)
- akap12b (A-kinase anchoring protein 12b): implicated via orthology, IEA based on AKAP12 (Hsa)
- cbl (Cbl proto-oncogene): implicated via orthology, IEA based on CBL (Hsa)
- flt3 (fms related receptor tyrosine kinase 3): implicated via orthology, IEA based on Flt3 (Mmu)
- jak3 (Janus kinase 3 (a protein tyrosine kinase, leukocyte)): implicated via orthology, IEA based on JAK3 (Hsa)
- nf1a (neurofibromin 1a): implicated via orthology, IEA based on NF1 (Hsa), Nf1 (Mmu)
- nf1b (neurofibromin 1b): implicated via orthology, IEA based on NF1 (Hsa), Nf1 (Mmu)
- ptpn11a (protein tyrosine phosphatase non-receptor type 11a): implicated via orthology, IEA based on PTPN11 (Hsa), Ptpn11 (Mmu), csw (Dme)
- ptpn11b (protein tyrosine phosphatase non-receptor type 11b): implicated via orthology, IEA based on PTPN11 (Hsa), csw (Dme)

Disease: juvenile myelomonocytic leukemia
A myelodysplastic/myeloproliferative neoplasm that is characterized by the uncontrolled growth of monocytes.
Identifier: DOID:0050458
Synonyms: JMML; juvenile chronic myelogenous leukemia; juvenile myelomonocytic leukemias
Parent terms: is a myelodysplastic/myeloproliferative neoplasm; is a myeloid leukemia
